holocytochrome-c synthase activity
Xenopus tropicalis, Gene Ontology annotations

Catalysis of the reaction: holocytochrome c = apocytochrome c + heme.

Identifier: GO:0004408
Parent terms: is a carbon-sulfur lyase activity; is a catalytic activity, acting on a protein
Aspect: molecular function
Evidence codes: IBA biological aspect of ancestor; IEA electronic annotation

Genes annotated directly (1):
- hccs (holocytochrome c synthase): enables, IEA; IBA
